Organism: Bos taurus
Source: Gene Ontology annotations
Aspect: molecular function
Evidence codes: IBA biological aspect of ancestor; IEA electronic annotation; IMP mutant phenotype; ISS sequence or structural similarity

Genes annotated directly (10):
- AQP12 (aquaporin 12): enables, IBA
- AQP4 (aquaporin 4): enables, ISS; IBA; IEA
- AQP7 (aquaporin 7): enables, IBA
- AQP1 (aquaporin 1): enables, ISS; IBA
- AQP8 (aquaporin 8): enables, IBA; IEA
- MIP (major intrinsic protein of lens fiber): enables, IMP PMID:23893133; ISS; IBA; IEA
- A0AAF6YHR7: enables, IEA
- AQP9 (aquaporin 9): enables, IBA
- AQP3 (aquaporin 3): enables, ISS; IBA; IEA
- AQP2 (aquaporin 2): enables, ISS; IBA; IEA

GO term: water channel activity
Enables the energy-independent facilitated diffusion of water through a transmembrane aqueous pore or channel.
Identifier: GO:0015250
Parent terms: is a water transmembrane transporter activity; is a channel activity
